Organism: Danio rerio
Source: Alliance of Genome Resources disease annotations
Evidence codes: IEA electronic annotation

Associated genes (95):
- tnfa (tumor necrosis factor a (TNF superfamily, member 2)): marker via orthology, IEA based on Tnf (Rno)
- hbl4 (hexose-binding lectin 4): marker via orthology, IEA based on MBL2 (Hsa)
- mbpb (myelin basic protein b): marker via orthology, IEA based on Mbp (Rno)
- si:ch73-236c18.3 (si:ch73-236c18.3): marker via orthology, IEA based on GGT1 (Hsa)
- insrb (insulin receptor b): implicated via orthology, IEA based on InR (Dme), Insr (Rno)
- f7i (coagulation factor VIIi): marker via orthology, IEA based on F7 (Hsa)
- pgfa (placental growth factor a): implicated via orthology, IEA based on PGF (Hsa)
- cnr1 (cannabinoid receptor 1): implicated via orthology, IEA based on Cnr1 (Rno)
- casp3b (caspase 3, apoptosis-related cysteine peptidase b): marker via orthology, IEA based on Casp3 (Rno)
- ghrl (ghrelin and obestatin prepropeptide): implicated via orthology, IEA based on GHRL (Hsa)
- notch1b (notch receptor 1b): marker via orthology, IEA based on NOTCH1 (Hsa)
- ptgs2b (prostaglandin-endoperoxide synthase 2b): implicated via orthology, IEA based on Ptgs2 (Rno)
- f7 (coagulation factor VII): marker via orthology, IEA based on F7 (Hsa)
- akr1b1.1 (aldo-keto reductase family 1, member B1 (aldose reductase), tandem duplicate 1): implicated via orthology, IEA based on Akr1b1 (Rno); IEA based on AKR1B1 (Hsa)
- mir499a (microRNA 499a): implicated via orthology, IEA based on MIR499A (Hsa)
- hbl1 (hexose-binding lectin 1): marker via orthology, IEA based on MBL2 (Hsa)
- pgfb (placental growth factor b): implicated via orthology, IEA based on PGF (Hsa)
- ifng1 (interferon gamma 1): implicated via orthology, IEA based on IFNG (Hsa)
- hsp70.3 (heat shock cognate 70-kd protein, tandem duplicate 3): implicated via orthology, IEA based on HSPA1B (Hsa)
- adipoqb (adiponectin, C1Q and collagen domain containing, b): marker via orthology, IEA based on ADIPOQ (Hsa)
- ngfb (nerve growth factor b (beta polypeptide)): marker via orthology, IEA based on Ngf (Rno)
- ptx3a (pentraxin 3, long a): marker via orthology, IEA based on PTX3 (Hsa)
- bdnf (brain derived neurotrophic factor): implicated via orthology, IEA based on Bdnf (Rno)
- crp6 (C-reactive protein 6): marker via orthology, IEA based on CRP (Hsa)
- itgam.2 (integrin, alpha M (complement component 3 receptor 3 subunit), tandem duplicate 2): marker via orthology, IEA based on ITGAM (Hsa)
- hgfb (hepatocyte growth factor b): implicated via orthology, IEA based on HGF (Hsa)
- adra2b (adrenoceptor alpha 2B): implicated via orthology, IEA based on ADRA2B (Hsa)
- hbl2 (hexose-binding lectin 2): marker via orthology, IEA based on MBL2 (Hsa)
- crp3 (C-reactive protein 3): marker via orthology, IEA based on CRP (Hsa)
- il15 (interleukin 15): marker via orthology, IEA based on IL15 (Hsa)
- igf1 (insulin like growth factor 1): marker via orthology, IEA based on IGF1 (Hsa) | implicated via orthology, IEA based on Igf1 (Rno)
- mmp9 (matrix metallopeptidase 9): marker via orthology, IEA based on MMP9 (Hsa)
- mbl2 (mannose binding lectin 2): marker via orthology, IEA based on MBL2 (Hsa)
- vegfaa (vascular endothelial growth factor Aa): implicated via orthology, IEA based on VEGFA (Hsa)
- epob (erythropoietin b): implicated via orthology, IEA based on EPO (Hsa)
- vcam1a (vascular cell adhesion molecule 1a): marker via orthology, IEA based on VCAM1 (Hsa)
- ccl35.1 (chemokine (C-C motif) ligand 35, duplicate 1): marker via orthology, IEA based on CCL5 (Hsa)
- igf1ra (insulin like growth factor 1a receptor): implicated via orthology, IEA based on InR (Dme)
- tgfb3 (transforming growth factor, beta 3): marker via orthology, IEA based on Tgfb3 (Rno)
- casp3a (caspase 3, apoptosis-related cysteine peptidase a): marker via orthology, IEA based on Casp3 (Rno)
- vegfab (vascular endothelial growth factor Ab): implicated via orthology, IEA based on VEGFA (Hsa)
- akr1b1.2 (aldo-keto reductase family 1, member B1 (aldose reductase), tandem duplicate 2): implicated via orthology, IEA based on Akr1b1 (Rno); IEA based on AKR1B1 (Hsa)
- ggt1a (gamma-glutamyltransferase 1a): marker via orthology, IEA based on GGT1 (Hsa)
- notch1a (notch receptor 1a): marker via orthology, IEA based on NOTCH1 (Hsa)
- cd63 (CD63 molecule): marker via orthology, IEA based on CD63 (Hsa)
- hspa1b (heat shock protein family A (Hsp70) member 1B): implicated via orthology, IEA based on HSPA1B (Hsa)
- lrrk2 (leucine-rich repeat kinase 2): marker via orthology, IEA based on Lrrk2 (Rno)
- hif1aa (hypoxia inducible factor 1 subunit alpha a): marker via orthology, IEA based on HIF1A (Hsa)
- insra (insulin receptor a): implicated via orthology, IEA based on InR (Dme), Insr (Rno)
- plat (plasminogen activator, tissue): marker via orthology, IEA based on PLAT (Hsa)
- ifng1r (interferon gamma related): implicated via orthology, IEA based on IFNG (Hsa)
- crp7 (C-reactive protein 7): marker via orthology, IEA based on CRP (Hsa)
- adipoqa (adiponectin, C1Q and collagen domain containing, a): marker via orthology, IEA based on ADIPOQ (Hsa)
- crp4 (C-reactive protein 4): marker via orthology, IEA based on CRP (Hsa)
- trpa1b (transient receptor potential cation channel, subfamily A, member 1b): implicated via orthology, IEA based on Trpa1 (Rno)
- mapk14b (mitogen-activated protein kinase 14b): implicated via orthology, IEA based on Mapk14 (Rno)
- ucp2 (uncoupling protein 2): implicated via orthology, IEA based on UCP2 (Hsa)
- becn1 (beclin 1, autophagy related): marker via orthology, IEA based on Becn1 (Rno)
- gja1a (gap junction protein alpha 1a): marker via orthology, IEA based on GJA1 (Hsa)
- crp5 (c-reactive protein, pentraxin-related 5): marker via orthology, IEA based on CRP (Hsa)
- hgfa (hepatocyte growth factor a): implicated via orthology, IEA based on HGF (Hsa)
- badb (BCL2 associated agonist of cell death b): implicated via orthology, IEA based on Bad (Rno)
- hhip (hedgehog interacting protein): marker via orthology, IEA based on Hhip (Rno)
- vcam1b (vascular cell adhesion molecule 1b): marker via orthology, IEA based on VCAM1 (Hsa)
- hif1ab (hypoxia inducible factor 1 subunit alpha b): marker via orthology, IEA based on HIF1A (Hsa)
- igf1rb (insulin like growth factor 1b receptor): implicated via orthology, IEA based on InR (Dme)
- ptx3b (pentraxin 3, long b): marker via orthology, IEA based on PTX3 (Hsa)
- epoa (erythropoietin a): implicated via orthology, IEA based on EPO (Hsa)
- tgfb1a (transforming growth factor, beta 1a): marker via orthology, IEA based on Tgfb1 (Rno)
- ccl35.2 (chemokine (C-C motif) ligand 35, duplicate 2): marker via orthology, IEA based on CCL5 (Hsa)
- bada (BCL2 associated agonist of cell death a): implicated via orthology, IEA based on Bad (Rno)
- ptgs2a (prostaglandin-endoperoxide synthase 2a): implicated via orthology, IEA based on Ptgs2 (Rno)
- fto (FTO alpha-ketoglutarate dependent dioxygenase): implicated via orthology, IEA based on FTO (Hsa)
- ngfa (nerve growth factor a (beta polypeptide)): marker via orthology, IEA based on Ngf (Rno)
- fgf2 (fibroblast growth factor 2): implicated via orthology, IEA based on FGF2 (Hsa)
- ucp3 (uncoupling protein 3): implicated via orthology, IEA based on UCP3 (Hsa)
- hsp70l (heat shock cognate 70-kd protein, like): implicated via orthology, IEA based on HSPA1B (Hsa)
- ntrk2a (neurotrophic tyrosine kinase, receptor, type 2a): marker via orthology, IEA based on Ntrk2 (Rno)
- gja1b (gap junction protein alpha 1b): marker via orthology, IEA based on GJA1 (Hsa)
- aldh2.2 (aldehyde dehydrogenase 2 family member, tandem duplicate 2): implicated via orthology, IEA based on ALDH2 (Hsa)
- tgfb2 (transforming growth factor, beta 2): marker via orthology, IEA based on Tgfb2 (Rno)
- trpv1 (transient receptor potential cation channel, subfamily V, member 1): marker via orthology, IEA based on Trpv1 (Rno)
- tlr4ba (toll-like receptor 4b, duplicate a): implicated via orthology, IEA based on Tlr4 (Rno); IEA based on TLR4 (Hsa)
- si:dkey-222h21.12 (si:dkey-222h21.12): marker via orthology, IEA based on GGT1 (Hsa)
- srebf1 (sterol regulatory element binding transcription factor 1): marker via orthology, IEA based on Srebf1 (Rno)
- il1b (interleukin 1, beta): marker via orthology, IEA based on Il1b (Rno)
- ggt1b (gamma-glutamyltransferase 1b): marker via orthology, IEA based on GGT1 (Hsa)
- aldh2.1 (aldehyde dehydrogenase 2 family member, tandem duplicate 1): implicated via orthology, IEA based on ALDH2 (Hsa)
- apcs (amyloid P component, serum): marker via orthology, IEA based on CRP (Hsa)
- mapk14a (mitogen-activated protein kinase 14a): implicated via orthology, IEA based on Mapk14 (Rno)
- sigmar1 (sigma receptor chaperone 1): marker via orthology, IEA based on Sigmar1 (Rno)
- trpa1a (transient receptor potential cation channel, subfamily A, member 1a): implicated via orthology, IEA based on Trpa1 (Rno)
- si:ch73-59p9.2 (si:ch73-59p9.2): marker via orthology, IEA based on GGT1 (Hsa)
- hsp70.1 (heat shock cognate 70-kd protein, tandem duplicate 1): implicated via orthology, IEA based on HSPA1B (Hsa)
- ngfrb (nerve growth factor receptor b): marker via orthology, IEA based on Ngfr (Rno)

Disease: diabetic neuropathy
Peripheral, autonomic, and cranial nerve disorders that are associated with DIABETES MELLITUS. These conditions usually result from diabetic microvascular injury involving small blood vessels that supply nerves (VASA NERVORUM). Relatively common conditions which may be associated with diabetic neuropathy include third nerve palsy (see OCULOMOTOR NERVE DISEASES); MONONEUROPATHY; mononeuropathy multiplex; diabetic amyotrophy; a painful POLYNEUROPATHY; autonomic neuropathy; and thoracoabdominal neuropathy. (From Adams et al., Principles of Neurology, 6th ed, p1325)
Identifier: DOID:9743
Synonyms: asymmetric diabetic proximal motor neuropathy; diabetic amyotrophies; Diabetic Amyotrophy; diabetic asymmetric polyneuropathies; Diabetic Asymmetric Polyneuropathy; diabetic mononeuropathies
Parent terms: is a peripheral nervous system disease; is a neuropathy; is a Diabetes Complications
Child terms with annotated genes: diabetic autonomic neuropathy (1)
